ischemia
Homo sapiens, Harmonizome dataset DISEASES Text-mining Gene-Disease Association Evidence Scores

A hypoperfusion of the BLOOD through an organ or tissue caused by a PATHOLOGIC CONSTRICTION or obstruction of its BLOOD VESSELS, or an absence of BLOOD CIRCULATION. (Experimental Factor Ontology, EFO_0000556)

Set type: disease
Association: gene-disease associations from automated text-mining of biomedical literature
Measurement: association by text-mining

Genes (1452):
SOD2, CASP3, NOS3, CAT, MPO, HMOX1, AKT1, DNTT, HSPA4, TNF, BAX, PLAT, ICAM1, GPX1, GPX5, GPX4, GOT2, DNAH8, GOT1, RBFOX3, SELP, JUN, HIF1A, ADORA1, KNG1,
IL1B, MAP2, ALB, VEGFA, FGF2, IL6, MMP9, BDNF, EDN1, DECR1, XDH, TNNI3, TNNT2, HMGB1, HSPA1A, FOS, PARP1, MB, TLR4, ACE, GFAP, GJA1, PIK3C2A, PTGS2, SLC8A1,
SLC1A2, CA4, EDA, CAST, NOS2, INS, AIFM1, ASIC1, DCX, MMP2, CCL2, NGF, MAPK8, NGB, BCL2L1, STAT3, TSPO, ITGAM, CALM3, CALM2, CALM1, MGAM, GRIN2A, SELE, NES,
GRIN2B, AIF1, BCL2, ADCYAP1, CRP, GSR, MAP3K11, CREB1, PLN, ITGA2B, PLA2G1B, EDNRA, NT5E, AQP4, CA1, CASP9, OCLN, LCN2, BECN1, ADO, F3, ANGPT1, GDNF, PGF, NPPA,
SERPINC1, VWF, IL10, F2, PPIF, CXCL12, CASP8, PPARG, PVALB, IGLL1, VCAM1, S100B, FGF1, CLDN5, TXN, NPR1, KCNJ11, KCNJ8, ADORA3, GUCY2C, FLT1, ADM, PDE5A, SRC, CD34,
MAPK3, CAMK2G, ANXA5, CARD17P, GSK3B, KDR, SLC1A3, MAPK14, CDH5, ETV3, PLG, REN, MAP4, IGF1, CXCL8, PTGIR, PCNA, EIF2AK3, ELANE, TLR2, NFKBIA, SELL, HBA1, HBA2, TJP1,
BNIP3, GLB1, DLG4, GAPDH, TGFB1, FASLG, DDIT3, SLC8A2, C5AR1, GAP43, MAPT, TP53, HSPA8, NOS1, ABCC8, EGR1, MLX, EIF2S1, ODC1, EPOR, TRPM7, GRIA1, ADORA2A, FBXL20, TAC1,
TAP1, CHAT, NFE2L2, PCLAF, CALCA, CRYAB, ENO2, HSF1, NPY, CAPN2, CALB1, RPIA, SIRT1, P2RX7, ANGPT2, PROM1, ESAM, GRM1, ADA, HSP90AA1, SLC9A1, EPO, UCP2, TRPV1, KCNK4,
PPARA, GSTA3, FN1, EPHX2, PFKM, CXCL1, GSTA2, GSTA4, GSTA1, SERPINE1, ATIC, PANX1, APOE, BMP7, AGTR1, CNR1, ATF6, MBP, GLUL, MAP3K5, SOD3, GPR17, MBTPS1, UCN, MTOR,
CS, ARHGEF12, CXCL2, PYGB, TNFRSF1A, CABIN1, JAK2, HSPA1B, DLL1, ACTB, AMH, ADK, NOTCH1, PYGL, NTF3, RYR2, CXCL10, NTN1, HYOU1, ACTG1, XIAP, AAAS, FABP3, F5, PYGM,
SLC2A1, PSMC6, ATF3, XBP1, SMUG1, NPS, RTN4, KCNK2, KLK1, FOSB, ASIC3, ADORA2B, PROS1, PPBP, STAT1, TIMP1, HAND2, CYP2J2, SYN1, MAPK9, DNM1L, MYD88, CTSB, PTGS1, CCL3,
CTF1, CD4, BDKRB2, PLA2G4A, NOX4, IL1A, AKR1B1, SELPLG, THBS1, SYP, TH, ESR1, DNM2, PARG, TIE1, SPP1, IL1RN, PTAFR, CSN3, ALPG, ALPP, CAV3, ALPL, GRK2, BCL2L11,
HLA-C, RAC3, APAF1, MYH6, CD68, HAVCR1, RAC1, MMD, GHRL, ACHE, AGER, ERN1, PNP, FOXO1, HBEGF, CNOT2, CR1, EPC2, DUOX1, MDH1, HMGCR, POMC, SLC1A1, PDYN, MDH2,
TERF2, RPS6KB1, GRM5, STK10, F2R, PTEN, CDK5, ALOX5, CASP2, RIPK1, NPPB, ENTPD1, NGFR, INCA1, OGT, ATF4, APP, SUMO3, BLOC1S6, DPYSL2, CTSD, PTGDS, GRIK2, SST, F8,
HPCA, PTPA, VIP, HK1, PF4, CAMK2B, KCNK10, ADCY2, SUMO2, ATP11A, ITGAL, HLA-A, GCG, CST3, TNFRSF12A, MAPKAPK2, HSPD1, SPHK1, SLC6A7, TBXA2R, G6PD, SIX4, CCR2, PDGFB, ACO2,
CXCR4, PNOC, PDXP, HGF, CD59, GRIA2, CD47, KCNMA1, THY1, UNC5B, MAPK11, DUOX2, ALDH2, MANF, PRDX2, DPP4, CBS, HSPA5, MAPK10, MPST, TRPM4, SLC22A8, LEP, YWHAG, DIABLO,
CALB2, GRIN2C, CAV1, AQP1, KEAP1, CNTF, CA13, ATP5IF1, CXCR2, TXN2, NOX1, HAND1, SCAI, CTH, ITGB2, SORD, THBD, FKBP1A, CRH, HDAC9, AGT, HTRA2, CD40LG, HSP90B1, GRIA4,
BSX, AVP, FTH1, GABBR1, GJD2, NRP1, PTGIS, TBXAS1, DSE, FYN, CTSS, FTL, PAOX, PRDX6, P2RY10, VEGFB, VASP, AFG2A, EGLN3, PRDX5, GAD1, OGDH, SHH, RDH11, CAMK2A,
HBB, RNASEH2A, SOCS3, LOX, TF, HK2, SGK1, NDUFB11, ITPR1, HBD, IL18, MTHFR, HSPB2, APLNR, DNAJB1, CA3, ATG5, MMP3, CASQ2, LDHA, TPM1, NLE1, CAMK4, MAP2K3, BDKRB1,
MIF, TJP2, ATP2A2, RTN4R, POLDIP3, FCF1, TNFRSF1B, GUSB, PLA2G2A, NR3C2, GHSR, CX3CR1, SAT1, SLC1A6, F7, RAG1, PPARD, MAP2K4, LDB3, MLYCD, RRBP1, PXN, NR3C1, ATF2, CD44,
COL18A1, SLC29A1, DLL4, ACP3, GGT1, TAT, GPER1, EIF4G2, BBC3, NAA50, CCND1, COMMD5, BCO1, ADRA1B, SERPING1, TRIM72, OPTN, GATA4, HLA-DOB, DAP, ESR2, SLC17A7, CSN1S1, SLC24A1, ATG7,
CYSLTR1, CASQ1, OPRM1, OPA1, SLC32A1, RYR1, ADAMTS13, SERPINB1, SLC30A1, TIMP2, MAOB, ADRA1A, FADD, MDK, GRIN1, CRAT, GAD2, PTPN3, COX4I1, GRM2, NTF4, MGST3, CA2, STC1, HTR1A,
CYSLTR2, ERG, PPP3CA, NPTX1, EIF4G1, XRCC6, IFI30, PPP1R15A, LGALS3, FPR2, MMP14, TFPI, GPR83, SPHK2, P4HB, NRGN, MASP2, HDC, CYBB, ZHX2, NCAN, NFAT5, FAM162A, RIPK3, ROCK2,
CNOT1, C3, SP6, IRF1, PTGES, MET, COQ9, NMT1, MYLK, HPR, GLRX, UCN2, ANXA1, JMJD6, BAG1, MAOA, SLC9A5, WT1, BCHE, MAP1LC3B, CALR, CP, SCUBE1, PARK7, CXCR3,
ACE2, JUND, IKBKB, CD36, HMOX2, AQP9, VCL, PLAU, KCNJ10, GAL, ADAM17, PPP3CB, CORT, MARK3, PER2, MYL2, MAP2K7, GSTM2, ATP12A, MYOM2, ATP4A, C3AR1, MAP1B, ELF2, SLC9A9,
RELA, SLC4A4, ADGRB2, MME, SPTAN1, HP, AQP2, NAMPT, FGD1, EMG1, MAPK1, EGLN2, TFRC, HAT1, CYGB, FTSJ3, EEF2, PKM, PKLR, SIX5, GJB6, ASIC2, HSPE1, BAD, TACR1,
S1PR1, MMP1, ATP6V0C, CAMKK2, AQP7, SLC9A2, SMPD1, KCNJ13, TXNIP, MCAM, SMAD2, FOXP2, KCNA2, F2RL1, GDF15, TEX2, PRDX1, PICK1, TNS1, DES, CCR5, WAPL, PPP1CA, ADNP, ROCK1,
NRG1, SLC12A3, PDPN, PLA2G6, FPR3, ENDOG, F9, TLR9, RAB3IL1, GRIK1, FNDC1, PARP2, TLR3, ROCK1P1, SEMA3A, SCARB1, GCLC, CCK, AMY2A, NOTCH4, SCN5A, NT5C1A, TFAM, LDLR, TTN,
EDNRB, GSAP, MAP2K1, TRH, ADRB1, FPGT, IDH2, DDIT4, EFNB2, SIRT3, ELAVL1, SYT1, WDR26, MGP, PENK, TP53INP1, PANX2, MVB12A, LPCAT3, ABO, MAPK7, CKM, VIM, EDN3, RAC2,
PPIG, CRYZ, BIRC5, TRAF2, STK11, CADM1, MCM8, SH3PXD2B, RACK1, S1PR3, PFKFB3, DMRTA1, EIF2AK4, PPP1CC, KCNK9, CLU, OLR1, BMX, KMO, MPHOSPH10, ACTRT1, LIPM, WDR38, SPRR2F, TIMP3,
GJC1, PLSCR3, CASR, PLA2G10, GLI1, AMPD3, NQO1, TXNRD1, ERAS, BIRC3, XIRP1, SP8, ACER3, CDKN1A, TRIM37, FOXP3, AGTR2, GLP1R, CYP2E1, TMSB4X, TBCA, NOCT, CYP2B6, C1S, ADRB2,
CASP6, BYSL, SLC25A16, NEDD4L, WTIP, NANP, ABCB1, HVCN1, TRPV4, REST, APOH, MBL2, DAO, EHMT1, KCNK13, SMPD2, NOTCH3, P2RX4, TBK1, FXYD1, ATP5F1D, ANG, KCNJ12, ITPR3, ABCB10,
ANKRD1, P2RY2, UCP3, GJA5, NTS, SCG2, PTCH1, HPX, IDO1, CCN2, NLRP3, AK1, CXCL5, SIAH2, ANXA4, SLC9A6, CCL5, NEFL, GRIA3, ADGRG6, IRF3, SLC22A6, ECI1, CNP, STAT6,
NOG, H3-7, RPS6, PROCR, MGST2, SEBOX, MAP3K13, CLEC3B, DMD, SPAG9, SIRT7, H3-3B, H3-3A, ARC, LGALS1, CXCL9, SDF4, HES5, CSF2, ENTPD2, SDC1, KCNQ1, MIR210, PSAP, CKLF,
NEFH, IGLV2-8, DHX9, GADD45A, SAR1A, SERPINA4, EIF4EBP1, PPP1R12A, NGDN, IL2, RAP2B, INSR, LRSAM1, FOLH1, DUSP16, NFKBIB, CLDN1, TAB1, RBMS1, ANXA7, RAB1B, OGG1, SCARB2, ITGA4, SYT4,
EIF4E, GREM2, ARHGDIA, RHOA, FOXO3, VEGFC, HMGA2, CRHR2, EXTL1, STIM1, GRM4, KCNE1, SLC16A7, EGR4, ITPKB, TXNL1, S1PR2, NAPEPLD, PLD2, BACE1, ARF3, CCN1, ABAT, CLDN7, PON1,
NRN1, CD55, DRAM1, APOA1, WDR83, PTGER4, NOXA1, YWHAB, ANK1, CACNA1B, AKT2, SERPINE2, CD40, CFD, PRB3, CCL13, CIRBP, PTK2B, GLRX2, CLCN3, ALG10, PER1, MSRA, KL, RORA,
TERT, NSMAF, HSP90AB1, BIRC2, DUSP8, KMT2A, NDUFA11, LCK, PPP5C, KCNA5, F10, MAP3K6, UNC50, SPIN3, SIRT5, RASD1, TIMP4, SIRT4, IRAK1, FGFR1, KCNJ2, SLC17A6, CHRFAM7A, BTG2, MPIG6B,
NAIP, PTH1R, OPRL1, CYBA, ABCB6, ANKRD37, MARCKS, FOXO4, IL11, CYP1A2, ACIN1, GNA11, LARS1, PTPRZ1, IL31RA, CXCR1, YRDC, PPP2CB, CD86, TNFSF10, ITGA2, PPP6C, CTSG, SLC29A2, PKN1,
LTB4R, ATP2B1, ATR, PAK1, S100A13, AMBP, CKB, REL, C1QTNF9, POU6F1, MAP3K12, KAT7, MFGE8, E2F1, COMTD1, SLC12A1, NPAS4, H2AX, TRPM6, BSG, PPP1CB, TXNRD2, ICAM5, GNA15, CALCRL,
PER3, GLS, MAP4K2, IL18BP, PPP3CC, KCNA4, PTPN11, KLF2, CAMP, SHC1, LAP3, SYT17, IRAK4, GZMB, ADRA1D, FBXO17, OR10K2, CDKN2A, TUBA1A, BOC, SLC7A11, LIPC, CYP3A4, RELB, CSF3,
TTR, RHOB, SIKE1, MCEMP1, GRAMD2B, SIRT2, GLS2, P2RY6, SLC23A2, PTMS, PTH, DR1, CD79A, MDM2, PPIA, TRAF6, ACVRL1, NSF, LAMP1, APLN, SYDE1, ARNT, POLE3, IL17A, CHRNA4,
SIRT6, JAK1, PPEF1, CYP2C9, RAPGEF3, KCNA6, BRI3, SLC9A3, S100A1, EZR, CCL4, DNM1, PIDD1, SLC1A7, PITPNA, ADAMTS1, TMBIM6, BMP2K, AOC3, PRKN, MST1, TGM2, AHCYL2, MMP12, CGA,
ABRA, ITGB3, SP1, CDK4, PDGFC, NTSR1, PGM2L1, IGFBP5, PACSIN2, MRS2, F12, P2RX2, RNF31, PPP2CA, AHSG, UBE2K, SCO2, TRPC6, SGK3, GLO1, EXOC5, NDUFA1, TOMM20, CA14, RPL13A,
CDH1, MON1A, DERL3, SMOX, PDE4A, F11R, CDH2, CASP7, EGFR, SRF, PAPPA, CX3CL1, EDN2, DDAH1, TFF3, ZNF704, EDDM3A, RGMA, PPP1R1B, FBXL15, MIR21, PSMA7, GSN, RAB43, HCN4,
THOP1, ENPP4, SLC22A13, PRDX3, NPR3, NRF1, OR3A1, UBAP1, APIP, KAT5, CDNF, BEND3, RICTOR, MAGEE1, IMMT, IRS1, KCNK3, NDRG2, UTS2, ILK, RPS6KA5, POR, DENR, BANF1, COQ7,
SERPINF2, HRH2, S100A8, LEPR, LPA, LRP5, MLC1, IARS1, NDUFB8, OGFOD1, CEPT1, FOSL1, PRNP, PLCB1, FGF4, EGR3, GCLM, RAG2, CRHR1, MIDN, EFS, RFXANK, FCN1, NDFIP1, CISH,
KCNJ1, NLRP1, P2RX1, DDI2, PEDS1-UBE2V1, PEDS1, ALPI, AQP3, MAP1A, CDC42, SLC16A1, FOXJ2, SCFD1, STAP2, MGLL, HLA-B, ADPGK, SMAD3, STAM2, P2RY11, PPAN-P2RY11, FGFR2, EPHB3, LTF, CMA1,
OXSR1, CYP2C19, PHB1, TRPM5, MMP13, OLIG2, PHLPP2, ANK2, COL14A1, SERPINB6, UFM1, IRX2-DT, NPTXR, ADGRB1, APOB, CELF2, CEBPD, ERO1A, SUCNR1, IRF6, EFNA3, LATS2, RCHY1, TRPM3, COX5A,
SCMH1, NPPC, SLC1A4, UNC5A, GGT2P, CYREN, TXNL4B, MIR17, MSI1, IRS2, RCOR1, CYP20A1, FABP7, CD69, AP4M1, SCN2A, SARS1, LRCH4, PPP4C, LIFR, PPRC1, PAX2, DDX21, ATP6V0D1, NCBP3,
PRRC2A, HSF2, CABS1, IGLL5, CD46, IGFBP3, CD63, KAT2B, NAGA, SNAP23, VHL, RFC2, SCN8A, GCH1, MRC1, FDFT1, THBS2, ZNF213, NUP85, TTC33, USO1, BAG3, LRG1, CCNA2, TNNI1,
GSS, PIH1D1, OGA, CD163, AQP5, SLPI, MYLK3, PPIC, PKD2, GPANK1, MAPKAPK3, PTN, MTO1, MT2A, ANXA2, PABPC1, NCOA1, CLCN6, DKK1, RAB33B, HAAO, EHF, OR13J1, CNTNAP1, SIRPA,
KYNU, NEUROD6, CCDC27, DYSF, DNAJA4, PARN, IFRD1, UBE2G1, FLRT3, ATP5MC2, ALOXE3, SMTNL1, AAMP, OR4F29, PLCH2, UBE2G2, ALOX12B, GBP2, NLGN2, UBIAD1, MACROD2, INA, AHRR, CETP, ST3GAL5,
P2RY1, BACE2, PRKAR1A, UBE2I, MED19, PPP6R2, PIAS2, PIN4, PLA2G7, RRAS2, PIAS4, AK6, COG2, GDI2, NLGN1, ATAD3C, GPR12, C1QTNF12, SLC30A2, EIF3E, GZMH, ZC3H12A, WDR5, NCS1, GPR6,
NFATC2IP, CHORDC1, NME1, TNKS, SHC2, FAIM2, KCNH1, NDUFB9, KLHL27, PTPRN2, KCNH5, SNAP25, UQCRC2, CHPT1, GOLGA3, GPR3, SLC24A4, POLI, SLC24A3, FNTA, PLCB4, TTBK1, PYDC1, FBXO2, SELENOI,
EIF4EBP2, FABP9, FAM131C, FLVCR2, CTPS1, ADAMTS8, GADD45G, EIF2B5, TSPAN10, KYAT1, ALOX15B, ANGPTL6, FUCA1, PHLDA1, ASAH2, HSPBP1, CST7, PFAS, LDLRAD4, MAP4K1, SPON2, MEMO1, FFAR1, GP6, FOXO6,
BHLHE40, SUMO1, CRADD, UPF1, AANAT, GCKR, CD14, THRB, PPT2, SRD5A1, QPCT, SLC17A8, LAX1, MOCS2, CLCA4, DPP7, ERCC6L, WRAP73, OR10T2, DBN1, PTK2, IGLV5-52, ZBTB48, CREB3L1, SLC1A5,
CREB3L2, DPP9, ITPR2, CLCA2, DFFB, CUTA, OR10K1, NHP2, PTGES3, RAD21, CLIP1, BAGE2, RBM3, NDUFA13, DPP8, BPGM, CNST, POLL, CDKN3, NTRK2, CD200, HCRTR1, TIGAR, TRAF5, MCAT,
GPR162, COCH
